Organism: Homo sapiens
Source: Human Phenotype Ontology gene annotations

Genes with this phenotype in their diseases (4):
- FGFR1 (fibroblast growth factor receptor 1): Pfeiffer syndrome (OMIM:101600)
- TRPV4 (transient receptor potential cation channel subfamily V member 4): Digital Arthropathy-Brachydactyly, Familial (OMIM:606835)
- FGFR2 (fibroblast growth factor receptor 2): Pfeiffer syndrome (OMIM:101600)
- FGFR3 (fibroblast growth factor receptor 3): Muenke syndrome (OMIM:602849)

Further genes annotated to more specific terms (1):
HOXD13

Phenotype: Short middle phalanx of toe
Developmental hypoplasia (shortening) of middle phalanx of toe.
Identifier: HP:0003795
Synonyms: Short middle bones (feet); Short middle phalanges of toes
Parent terms: is a Short toe; is a Abnormality of the middle phalanges of the toes
Child terms with annotated genes: Shortening of all middle phalanges of the toes (1); 2nd-5th toe middle phalangeal hypoplasia (1)
